# fatty acid elongation, polyunsaturated fatty acid (GO:0034626)

Organism: Mus musculus
Source: miEAA, GO Annotations indirect mature

microRNAs (55):
mmu-miR-1195 mmu-miR-1199-5p mmu-miR-124-3p mmu-miR-1306-5p mmu-miR-132-3p mmu-miR-136-5p mmu-miR-149-5p mmu-miR-15a-5p mmu-miR-17-5p mmu-miR-181a-5p mmu-miR-188-5p mmu-miR-1900 mmu-miR-190a-5p mmu-miR-190b-5p mmu-miR-1954 mmu-miR-212-3p mmu-miR-219a-5p mmu-miR-28a-5p mmu-miR-297a-5p mmu-miR-298-5p mmu-miR-3078-5p mmu-miR-3089-5p mmu-miR-3102-5p mmu-miR-340-5p mmu-miR-362-5p
mmu-miR-369-3p mmu-miR-374c-5p mmu-miR-377-3p mmu-miR-3966 mmu-miR-3968 mmu-miR-425-5p mmu-miR-466d-5p mmu-miR-466h-3p mmu-miR-466h-5p mmu-miR-466i-5p mmu-miR-466j mmu-miR-466k mmu-miR-466l-5p mmu-miR-466m-5p mmu-miR-466n-5p mmu-miR-483-5p mmu-miR-494-3p mmu-miR-546 mmu-miR-665-3p mmu-miR-667-3p mmu-miR-669m-5p mmu-miR-677-5p mmu-miR-692 mmu-miR-694 mmu-miR-708-5p
mmu-miR-709 mmu-miR-743a-3p mmu-miR-743b-3p mmu-miR-764-5p mmu-miR-9-5p
